CBS
Saccharomyces cerevisiae, YeastEnrichr library Pfam Domains 2019

Set type: genes whose proteins contain a domain or belong to a family

Genes (9):
IMD1 SDS23 GEF1 IMD4 SNF4 IMD2 IMD3 SDS24 CYS4
